Organism: Mus musculus
Source: miEAA, miRWalk GO mature

microRNAs (5):
mmu-miR-196a-5p, mmu-miR-24-3p, mmu-miR-541-5p, mmu-miR-758-3p, mmu-miR-9-5p

microRNA set: GO0048762 mesenchymal cell differentiation
